Organism: Xenopus laevis
Source: Xenbase phenotype annotations

Genes whose perturbation gives this phenotype (6):
- shroom3.L (shroom family member 3 L homeolog): morpholino injection PMID:33500317
- notch1.L (notch 1 receptor L homeolog): mRNA injection PMID:31899211
- rmnd5a.S (required for meiotic nuclear division 5 homolog A S homeolog): morpholino injection PMID:35543155
- strap.L (serine/threonine kinase receptor associated protein L homeolog): morpholino injection PMID:33230114
- rmnd5a.L (required for meiotic nuclear division 5 homolog A L homeolog): morpholino injection PMID:35543155
- lrp2.L (LDL receptor related protein 2 L homeolog): CRISPR PMID:33500317

Phenotype: abnormal neural tube morphology
Any unspecified morphological anomaly of the neural tube, such as, for example, abnormal shape or colour.
Identifier: XPO:0101768
Synonyms: abnormal morphology of neural tube
